# BL2417 (UBAP2L)

Organism: Homo sapiens
Source: Harmonizome dataset NURSA Protein Complexes
Set type: protein complex
Association: protein-protein complex associations by identification of protein in complex recovered using IP-MS
Measurement: protein complex by immuno-precipitation followed by mass spectrometry

Genes (30):
PRMT1 HSPA2 TUBB TOP2B LMNA SNX6 DDB1 HSPA5 DCD DDX5 HSPA8 TUBB6 PCNX2 RPS4X TOP2A NUMA1 VIM WDR19 HSPA1B HSPA6 PANK4 PACS1 PCBP1 TERF2IP UBAP2L
DDX17 TUBB2A TUBB4B FLNA TUBA3E
